Organism: Homo sapiens
Source: Harmonizome dataset GO Molecular Function Annotations 2015
Set type: molecular function

Genes (161):
AARS1, ACACB, ACOX1, ADH5, ADIPOQ, AGRN, AGXT, AKR1C1, AKR1C2, ALAS2, ALB, ALKBH3, ALOX5AP, APOC1, ASS1, CAD, CEP104, CPS1, CRABP1, CRABP2, CYP26A1, CYP26B1, CYP26C1, DBH, DDAH1,
DDAH2, DDC, DPYS, EGLN1, EGLN2, EGLN3, FABP1, FABP2, FABP3, FABP4, FABP5, FCN1, FFAR4, FMO3, FOLR1, FOLR2, FOLR3, FTCD, GAD1, GAD2, GCHFR, GCLC, GFPT1, GLRA1, GLRA2,
GLRA3, GLRA4, GLRB, GLUD1, GLUD2, GLUL, GNMT, GOT1, GPR143, GRHPR, GRIN1, GRIN2B, GRIN3A, GRIN3B, GRM7, GSS, HIF1AN, HLCS, HMGCL, HMGCS1, HNF4A, IGF2R, IZUMO1R, KARS1, L1CAM,
LCN12, LRAT, MCCC1, NDUFAB1, NEDD4, NOS1, NOS2, NOS3, NR1H4, NR2F2, OGFOD1, OGFOD2, OGFOD3, OTC, OXER1, P3H1, P3H2, P3H3, P4HA1, P4HA2, P4HA3, P4HTM, PAH, PAM, PC,
PCCA, PCK1, PHYH, PIN1, PLA2G1B, PLOD1, PLOD2, PLOD3, PMP2, PPARD, PPARG, PTGDS, PYGL, RARA, RARS1, S100A8, S100A9, SCP2, SELE, SELP, SERPINA5, SHMT1, SHMT2, SLC19A1, SLC1A1,
SLC1A3, SLC46A1, SNCA, SRR, ST8SIA2, ST8SIA3, ST8SIA4, STARD5, STX3, TAT, TDO2, TH, THNSL2, TMLHE, TPH1, TPH2, TYMS, UBR1, UBR2, UGT1A1, UGT1A10, UGT1A3, UGT1A4, UGT1A6, UGT1A7,
UGT1A8, UGT1A9, UGT2B15, UGT2B17, UGT2B4, UGT2B7, VDR, VIL1, YARS2, YWHAB, YWHAE

Gene list: organic acid binding
Interacting selectively and non-covalently with an organic acid, any acidic compound containing carbon in covalent linkage. (Gene Ontology, GO_0043177)
Link: http://amigo.geneontology.org/amigo/term/GO:0043177
